Organism: Homo sapiens
Source: miEAA, miRTarBase mature

microRNAs (1):
- hsa-miR-335-5p

microRNA set: CTRB2
